Organism: Canis lupus familiaris
Source: Gene Ontology annotations
Aspect: biological process
Evidence codes: IBA biological aspect of ancestor; IEA electronic annotation

Genes annotated directly (5):
- CSF3 (colony stimulating factor 3): involved in, IBA; IEA
- HAX1 (HCLS1 associated protein X-1): involved in, IBA
- JAGN1 (jagunal homolog 1): involved in, IBA; IEA
- HCLS1 (hematopoietic cell-specific Lyn substrate 1): involved in, IEA
- A0A8I3RRG9: involved in, IBA

GO term: granulocyte colony-stimulating factor signaling pathway
The series of molecular signals initiated by the binding of the cytokine granulocyte colony-stimulating factor (G-CSF) to its receptor on the surface of a target cell, and ending with the regulation of a downstream cellular process, e.g. transcription. G-CSF binds to the receptor (CSF3R).
Identifier: GO:0038158
Synonyms: CSF3 signaling pathway; G-CSF receptor signaling pathway; G-CSF signaling pathway; granulocyte colony-stimulating factor receptor signaling pathway
Parent terms: is a cytokine-mediated signaling pathway
